Set: PSMB3
Species: Homo sapiens
Database: Enrichr library BioPlex 2017
Set type: proteins that physically interact with the named protein or belong to its complex
Resource: http://bioplex.hms.harvard.edu/

Genes (49):
PSMB4, PSMB10, PSMA6, PSMC2, PSMD13, OSER1, PSMD1, PSMB9, PSMD8, PSMD11, PSMC3, PSMC1, PSMG4, PSMA3, PSME2, PSMB6, PSMB2, PSMB5, PSMA8, PSMC4, PSMA1, PSMG2, PSMD7, PSMB7, PSMC5,
PSME1, PSMD2, PSMD12, PSME3, PSMB1, AKIRIN1, PSME3IP1, PSMD6, PSMD3, PSME4, FBXO7, PSMC6, POMP, PSMD14, PSMG3, PSMA7, PSMD4, PSMF1, AKIRIN2, FANCB, PSMG1, PSMA2, PSMA4, RNF181
